histone H3K14 deacetylase activity, NAD-dependent
Homo sapiens, Gene Ontology annotations

Catalysis of the reaction: histone H3 N6-acetyl-L-lysine (position 14) + NAD+ + H2O = histone H3 L-lysine (position 14) + 2''-O-acetyl-ADP-D-ribose + nicotinamide. This reaction transfers an acetyl group attached to a lysine residue in H3K14 to NAD, producing nicotinamide.

Identifier: GO:0032041
Synonyms: NAD-dependent histone deacetylase activity (H3-K14 specific); NAD-dependent histone H3-K14 deacetylase activity; NAD-dependent histone H3K14 deacetylase activity
Parent terms: is a histone deacetylase activity, NAD-dependent; is a histone H3K deacetylase activity
Aspect: molecular function
Evidence codes: IBA biological aspect of ancestor; IDA direct assay

Genes annotated directly (1):
- SIRT1 (sirtuin 1): enables, IDA PMID:15469825; IBA
